signaling receptor complex adaptor activity
Danio rerio, Gene Ontology annotations

The binding activity of a molecule that provides a physical support for the assembly of a multiprotein receptor signaling complex.

Identifier: GO:0030159
Synonyms: receptor signaling complex adaptor activity; receptor signaling complex scaffold activity; receptor signaling complex scaffold protein activity; receptor signalling complex adaptor activity; receptor signalling complex scaffold activity
Parent terms: is a signaling adaptor activity
Child terms with annotated genes: transmembrane receptor protein tyrosine kinase adaptor activity (11); synaptic receptor adaptor activity (2)
Aspect: molecular function
Evidence codes: IBA biological aspect of ancestor; IEA electronic annotation

Genes annotated directly (3):
- si:ch211-284e13.4 (si:ch211-284e13.4): enables, IEA
- si:ch73-335l21.1 (si:ch73-335l21.1): enables, IEA
- irs1 (insulin receptor substrate 1): enables, IEA

Genes annotated directly: enables, IBA (10):
gnb5a, gnb4b, gnb3a, spata2, magi2a, gnb1a, si:dkey-17m8.1, gnb2, gnb5b, grb10b

Further genes annotated to more specific terms (11):
- frs2a (fibroblast growth factor receptor substrate 2a)
- frs2b (fibroblast growth factor receptor substrate 2b)
- frs3 (fibroblast growth factor receptor substrate 3)
- irs2b (insulin receptor substrate 2b)
- irs4a (insulin receptor substrate 4a)
- irs4b (insulin receptor substrate 4b)
- sh2b2 (SH2B adaptor protein 2)
- sh2b3 (SH2B adaptor protein 3)
- shank2b (SH3 and multiple ankyrin repeat domains 2b)
- shank3b (SH3 and multiple ankyrin repeat domains 3b)
- tradd (tnfrsf1a-associated via death domain)
